Organism: Homo sapiens
Source: Harmonizome dataset Pathway Commons Protein-Protein Interactions
Set type: interacting protein
Association: protein-protein associations from low-throughput or high-throughput protein-protein interaction data
Measurement: association by data aggregation

Genes (30):
PRKX, STX11, STX1B, STX19, GRK4, GNAQ, PRKACG, GNA15, VAMP1, SNAP25, SNAP23, HTR2A, PRKACB, PRKAR2B, VTI1A, GRK5, GRK3, VAMP8, VAMP2, GRK7, VAMP3, TAMALIN, GRK6, RGS12, SNAP29,
GRK1, PRKAR2A, STX1A, GRK2, PRKACA

Gene list: GRM2
glutamate receptor, metabotropic 2. L-glutamate is the major excitatory neurotransmitter in the central nervous system and activates both ionotropic and metabotropic glutamate receptors. Glutamatergic neurotransmission is involved in most aspects of normal brain function and can be perturbed in many neuropathologic conditions. The metabotropic glutamate receptors are a family of G protein-coupled receptors, that have been divided into 3 groups on the basis of sequence homology, putative signal transduction mechanisms, and pharmacologic properties. Group I includes GRM1 and GRM5 and these receptors have been shown to activate phospholipase C. Group II includes GRM2 and GRM3 while Group III includes GRM4, GRM6, GRM7 and GRM8. Group II and III receptors are linked to the inhibition of the cyclic AMP cascade but differ in their agonist selectivities. Two transcript variants encoding different isoforms have been found for this gene. [provided by RefSeq, Jul 2008] (NCBI Entrez Gene Database, 2912)
Link: http://www.ncbi.nlm.nih.gov/gene/2912
